sebaceous gland cell differentiation
Canis lupus familiaris, Gene Ontology annotations

The process in which a relatively unspecialized epidermal cell acquires the specialized features of a sebaceous gland cell.

Identifier: GO:0001949
Parent terms: is a epidermal cell differentiation; part of sebaceous gland development
Aspect: biological process
Evidence codes: IEA electronic annotation

Genes annotated directly (1):
- GATA6 (GATA binding protein 6): involved in, IEA
